Organism: Homo sapiens
Source: Harmonizome dataset GO Biological Process Annotations 2023
Set type: biological process
Association: gene-biological process associations from curated gene annotations
Measurement: association by literature curation

Genes (17):
- C1D (C1D nuclear receptor corepressor)
- EIF6 (eukaryotic translation initiation factor 6)
- EXOSC10 (exosome component 10)
- EXOSC4 (exosome component 4)
- FTSJ3 (FtsJ RNA 2'-O-methyltransferase 3)
- LAS1L (LAS1 like ribosome biogenesis factor)
- MAK16 (MAK16 homolog)
- MPHOSPH6 (M-phase phosphoprotein 6)
- MTREX (Mtr4 exosome RNA helicase)
- NEDD4 (NEDD4 E3 ubiquitin protein ligase)
- NOL9 (nucleolar protein 9)
- NSA2 (NSA2 ribosome biogenesis factor)
- PES1 (pescadillo ribosomal biogenesis factor 1)
- PRKDC (protein kinase, DNA-activated, catalytic subunit)
- RRP15 (ribosomal RNA processing 15 homolog)
- URB1 (URB1 ribosome biogenesis factor)
- WDR12 (WD repeat domain 12)

Set: maturation of 5.8S rRNA
Any process involved in the maturation of a precursor 5.8S ribosomal RNA (rRNA) molecule into a mature 5.8S rRNA molecule. (Gene Ontology, GO_0000460)
Link: http://amigo.geneontology.org/amigo/term/GO_0000460
